Disease: autosomal dominant distal hereditary motor neuronopathy 5
Species: Xenopus tropicalis
Database: Alliance of Genome Resources disease annotations
Description: An autosomal dominant distal hereditary motor neuronopathy that is characterized by onset of distal muscle weakness and atrophy predominantly affecting the upper limbs in the first few decades of life and that has material basis in heterozygous mutation in the GARS gene on chromosome 7p14.
Identifier: DOID:0111203
Synonyms: DHMN5; DHMN5A; DHMN-V; DHMN VA; distal hereditary motor neuronopathy, Harding type VA; distal hereditary motor neuronopathy type 5
Parent terms: is a autosomal dominant distal hereditary motor neuronopathy
Evidence codes: IEA electronic annotation

Associated genes (1):
- gars1 (glycyl-tRNA synthetase 1): implicated via orthology, IEA based on GARS1 (Hsa)
